microRNA set: Midn
Species: Mus musculus
Database: miEAA, miRTarBase mature

microRNAs (8):
- mmu-miR-1897-5p
- mmu-miR-342-3p
- mmu-miR-3093-5p
- mmu-miR-501-3p
- mmu-miR-500-3p
- mmu-miR-204-5p
- mmu-miR-343
- mmu-miR-211-5p
